Organism: Homo sapiens
Source: miEAA, GO Annotations indirect mature

microRNAs (110):
- hsa-miR-21-5p
- hsa-miR-18a-3p
- hsa-miR-4658
- hsa-miR-215-5p
- hsa-miR-301b-3p
- hsa-miR-940
- hsa-miR-335-5p
- hsa-miR-4710
- hsa-miR-25-3p
- hsa-miR-1-3p
- hsa-miR-519b-3p
- hsa-miR-6785-5p
- hsa-miR-6768-3p
- hsa-miR-33a-3p
- hsa-miR-574-5p
- hsa-miR-6771-3p
- hsa-miR-19a-3p
- hsa-miR-4722-5p
- hsa-miR-4762-5p
- hsa-miR-665
- hsa-miR-361-5p
- hsa-miR-3666
- hsa-miR-4473
- hsa-miR-7160-5p
- hsa-miR-124-3p
- hsa-miR-4316
- hsa-miR-519a-3p
- hsa-miR-181c-5p
- hsa-miR-183-5p
- hsa-miR-192-5p
- hsa-miR-6883-5p
- hsa-miR-20a-5p
- hsa-miR-30d-3p
- hsa-miR-1296-5p
- hsa-miR-205-3p
- hsa-miR-4803
- hsa-miR-6755-3p
- hsa-miR-106a-5p
- hsa-miR-519d-3p
- hsa-miR-4775
- hsa-miR-130b-3p
- hsa-miR-633
- hsa-miR-106b-5p
- hsa-miR-6840-3p
- hsa-miR-1827
- hsa-miR-4719
- hsa-miR-4295
- hsa-miR-26b-5p
- hsa-miR-20b-5p
- hsa-miR-138-2-3p
- hsa-let-7a-5p
- hsa-miR-93-5p
- hsa-miR-4768-3p
- hsa-miR-17-5p
- hsa-miR-548ap-3p
- hsa-miR-548aa
- hsa-miR-4671-3p
- hsa-miR-519c-3p
- hsa-miR-589-5p
- hsa-miR-19b-3p
- hsa-miR-4796-3p
- hsa-miR-4753-5p
- hsa-miR-548t-3p
- hsa-miR-1267
- hsa-miR-10a-5p
- hsa-miR-6804-5p
- hsa-miR-4728-5p
- hsa-miR-373-3p
- hsa-miR-3662
- hsa-miR-301a-3p
- hsa-miR-125b-5p
- hsa-miR-30e-3p
- hsa-miR-181b-5p
- hsa-miR-526b-3p
- hsa-miR-367-5p
- hsa-miR-545-5p
- hsa-miR-203a-3p
- hsa-miR-130a-3p
- hsa-miR-6790-5p
- hsa-miR-885-5p
- hsa-miR-6893-5p
- hsa-miR-103a-3p
- hsa-miR-4517
- hsa-miR-3646
- hsa-miR-222-5p
- hsa-miR-193b-3p
- hsa-miR-6746-5p
- hsa-miR-454-3p
- hsa-miR-4649-3p
- hsa-miR-30a-3p
- hsa-miR-181a-5p
- hsa-miR-125a-5p
- hsa-miR-9-5p
- hsa-miR-34a-5p
- hsa-miR-3926
- hsa-miR-6771-5p
- hsa-let-7b-5p
- hsa-miR-548az-5p
- hsa-miR-3609
- hsa-miR-149-3p
- hsa-miR-6808-5p
- hsa-miR-148b-3p
- hsa-miR-3659
- hsa-miR-587
- hsa-miR-548ah-5p
- hsa-miR-181d-5p
- hsa-miR-16-5p
- hsa-miR-375-3p
- hsa-miR-548t-5p
- hsa-miR-615-3p

microRNA set: centriolar subdistal appendage (GO:0120103)
